Organism: Caenorhabditis elegans
Source: WormEnrichr library Coexpression Predicted GO Biological Process 2018
Set type: genes predicted for the term from their co-expression with genes already linked to it

Genes (164):
aat-5, abt-2, abts-3, ace-1, ace-2, acy-1, acy-3, aex-3, atgp-1, avr-15, bar-1, bug-1, C04E12.4, camt-1, catp-1, cca-1, ccch-1, cccp-1, ceh-18, cfi-1, che-12, che-3, ckr-2, clip-1, cpna-5,
deb-1, dep-1, dig-1, dlk-1, dyc-1, dys-1, egl-10, egl-15, egl-19, egl-44, egl-8, eps-8, exc-5, exc-7, F21D12.3, F43B10.1, F54D1.6, fbl-1, feh-1, frm-1, frm-3, fut-8, gap-1, gar-3, gbb-1,
gcy-28, gid-2, gon-1, gon-2, gpa-17, gpcp-1, gtl-1, hda-4, hif-1, hlh-11, ipp-5, ist-1, itr-1, jph-1, kcc-2, kgb-1, kin-1, kin-2, kin-29, kin-36, lat-2, let-756, let-805, lfe-2, lgc-50,
lin-14, lin-18, lin-2, lin-59, mca-2, mdl-1, mef-2, mgl-2, mlk-1, mrp-1, mrp-2, myo-1, ncr-1, nep-2, nhl-1, nhr-3, nlg-1, olrn-1, pat-12, pat-2, pde-1, pde-4, pde-6, pdfr-1, pgp-10,
plc-1, plx-2, prk-1, ptp-3, qui-1, ras-1, rbc-1, rpm-1, saeg-1, sem-4, slo-1, slo-2, sma-10, sma-9, snf-11, snf-12, snf-3, soc-2, sta-2, sulp-8, syd-1, syg-1, tank-1, tat-2, tax-6,
tmc-1, tni-4, tom-1, tpa-1, trak-1, tub-2, twk-8, uig-1, unc-10, unc-103, unc-104, unc-105, unc-13, unc-14, unc-16, unc-2, unc-36, unc-43, unc-44, unc-49, unc-53, unc-68, unc-70, unc-73, unc-79,
unc-80, unc-82, unc-83, unc-89, unc-9, unc-96, vab-10, vha-5, vhp-1, Y42A5A.1, Y70G10A.3, ZC190.4, zfh-2, zoo-1

Set: positive regulation of transferase activity (GO:0051347)
